HOXB7 (homeobox B7)
Homo sapiens, ChEA3 tissue library, heart

Content: genes co-expressed with the factor in samples of this tissue

Co-expressed genes (300):
RPL23AP65, UGT2B11, KCNE5, NKX6-2, RP11-434D12.1, CCDC175, Z97634.3, PCBP2P1, CD99P1, RP11-515E23.1, AC005752.10, RP11-574K11.31, RP3-454G6.2, EMG1, ATP2C2, SRARP, SRP54-AS1, RNF2P1, ARHGEF38, ABCC6P1, STPG2, RAB28P5, ANKRD20A11P, RPL13AP7, KCNE2,
RHEX, SLC6A17, DNAAF4, PDXDC1, HSD17B6, SCAMP1, RP11-467J12.4, DPYS, KCNE3, UCHL3, APOBEC3A, STRIP1, DDC, RP11-177B4.1, NBEAP1, RP11-472I20.5, HNRNPCP2, LA16C-60H5.7, ANKRD18CP, TZMP1, AC000095.12, MRPS31P4, OR7E126P, IL36RN, NBEAP3,
ENO4, ALDH3B2, RP1, ANXA2R, GLUD1P2, AC016582.2, RP11-6L6.2, ZDHHC4, RP5-937E21.8, TEX21P, TMEM61, RP1-302G2.5, KRT13, ACMSD, UGT2B7, DMBT1, OVOL1, AC093642.5, TAT, DEFB109D, BCORP1, RP11-64C12.3, INHCAP, ZNF705A, RNF186,
RP3-465N24.5, XX-FW81066F1.2, C3orf85, FAM25A, CTD-2285G11.1, HNRNPCP3, OR7E13P, LY6D, OR6U2P, ERICH6, OR2A1, RP11-403I13.4, F11, PPP1R2P1, BMS1P21, RNASE3, UGT1A6, RP11-464D20.2, DEFB109B, SIGLEC22P, RP11-369J21.13, ST13P15, ZNF883, SLC25A52, AP005242.1,
MT1DP, RP11-17M15.2, AC144568.4, RBBP4P2, RP11-885B4.2, AC018735.1, PARP4P3, KRT6C, SFTA3, RP11-23J9.6, RP11-1036E20.7, RP4-614O4.11, C20orf204, SLC25A24P1, PFN1P3, SAA4, HCG22, RP11-343C2.9, ACSM5P1, RP11-834C11.7, RAB44, SCEL, PKD1L3, MUC22, RP11-84A14.6,
RP11-131M6.1, SAA2-SAA4, CALHM6, DRC11L, RP3-511B24.5, RP11-475I24.9, CH17-385C13.2, HSFY2, SNX18P26, GOLGA8M, FAM238A, CTD-2313N18.7, PIGBOS1, RP11-204M4.2, AQP2, KRT4, RP11-382B18.5, PPP1R42, CFAP47, ACSM4, TMED6, OR5BK1P, TRGV2, TMEM238L, KRT6A,
NR2E3, FAM91A3P, IGKJ2, RPS21P4, KRT6B, CTD-2547E10.6, NUPR2, HOXA4, RP11-506B6.7, SRD5A2, CCDC179, RAET1G, RP11-795F19.5, RP11-495P10.10, SPDYE18, XXBAC-BPG181B23.6, RP11-346J10.2, DPPA2P4, RP11-211N8.3, CDIPTOSP, AC090958.5, TRGV1, FAM3D, RP11-690I21.3, RP11-15B24.3,
SEPTIN7P6, RP11-403P17.5, CCDC196, CTC-295J13.3, RP11-69H7.2, AGAP10P, PPP1R2P10, RP11-262H14.11, RP11-343C2.7, UGT2A3, PAX9, RP11-402G3.5, RP11-213G2.1, MGAM2, RP11-1221G12.2, RP11-73B2.6, OR4N2, BMS1P22, FAM25BP, BMS1P12, CYP4F2, HMGB1P35, CH17-478G19.2, NUS1P2, ERLEC1P1,
TSGA13, RP3-369A17.2, PRSS51, TRIM26BP, RPL23AP51, BP-2171C21.2, PCBP2, C3orf80, NBDY, PFN1P4, AC005779.2, SCGB1A1, EEF1DP2, UGT2B10, RP11-274B21.13, HSPD1P6, TPBGL, GPN1, GS1-259H13.13, WEE2, ESRRAP2, AC010642.2, AP002884.2, PFN1P6, OR52H2P,
ENPP7P4, RBM8B, LRCOL1, OFD1P6Y, HOXA3, CDR1, RP11-506K19.1, SIGLEC6, MIPEPP3, RP11-403I13.9, RPL23AP34, AC009120.3, PDE4DIPP4, MUC5B, OR8T1P, LRRC37A11P, SPTLC1P1, FAM187B2P, RPSAP41, MISFA, KRTAP5-2, AC007389.1, AGAP13P, TP53TG3, PDZK1P1,
CCDC192, MRPL35P3, C4BPA, RP11-551L14.8, SMURF2P1, GPR79P, SMIM2, BMS1P3, AC018804.6, HMGN2P27, NUP210P3, SEPTIN14P19, RPL23AP74, PGBD4P3, PPP1R2, PTP4A1P6, RP11-145E5.5, PLGLB2, CFAP99, ATP6V0D2, PRYP3, CTD-2207L17.1, ATP13A5, RP11-108M9.5, LGALS17A,
ZP3RP, ULK4P2, RP11-353N4.5, RP11-407P15.1, RP11-508N22.9, AKR1C8, RP11-206L10.8, ST3GAL1P1, MKRN3, ATE1OSP, KRT5, NCOR1P1, OR7E14P, CYP4A26P, RP3-401D24.1, AC130709.1, PTMAP4, GJA9, OR52V1P, RP11-55J15.2, OR2A42, AC131097.4, RPL23AP87, HNRNPA1P7, RP11-123K3.4
